Phenotype: pericardial cell
Species: Drosophila melanogaster
Database: FlyBase phenotype annotations (phenotypic class, or the anatomical structure affected)
Description: Cell which forms the outer layer of the dorsal vessel.
Identifier: FBbt:00005058
Synonyms: pericardial nephrocyte
Parent terms: is a nephrocyte; part of dorsal vessel
Child terms with annotated genes: larval pericardial cell (32); adult pericardial cell (1); embryonic pericardial cell (31)

Genes whose perturbation gives this phenotype (21):
- aos (argos): aos<Δ7> (ectopic) PMID:11944933; aos<Δ7> (ectopic, precursor) PMID:11944933
- byn (brachyenteron): byn<5> PMID:10457009
- Delta (delta): Delta<X> (ectopic, precursor) PMID:11944933; Delta<X> (ectopic) PMID:11944933
- Dr (Drop): Dr<lacZ-Δ89> (ectopic) PMID:11861486
- eve (even skipped): eve<1> PMID:10375513
- Frd (Freckled): Frd<1> PMID:5689749
- htl (heartless): htl<AB42> PMID:9621429
- insc (inscuteable): insc<P8> (embryonic stage) PMID:9347916; insc<22> (embryonic stage) PMID:9347916; insc<P49> (embryonic stage) PMID:9347916; 2 more
- kirre (kin of irre): kirre<sps-1> PMID:24335255
- mys (myospheroid): mys<11> PMID:9409675
- N (Notch): N<icd.hs> PMID:12756185
- numb (numb): numb<1> PMID:12756185; numb<1> (embryonic stage) PMID:9428422; numb<1> (embryonic stage) PMID:9450926; 3 more
- per (period): per<01> (P-stage) PMID:10367397
- prc (pericardin): prc<MB03017> (third instar larval stage) PMID:29685999; prc<3-21> (third instar larval stage) PMID:29685999; prc<3-548> (third instar larval stage) PMID:29685999
- Rac2 (Rac2): Rac2<Δ> PMID:14550529
- scb (scab): scb<2> PMID:9409675; scb<X6> PMID:9409675; scb<X5> PMID:9409675
- Src64B (Src oncogene at 64B): Src64B<ko> PMID:24335255
- stg (string): stg<2> PMID:12756185
- ush (u-shaped): ush<2> (ectopic) PMID:10861002; ush<1> (ectopic) PMID:10861002
- wg (wingless): wg<l-12> PMID:9621428
- zfh1 (Zn finger homeodomain 1): zfh1<2> PMID:10375513

Further genes annotated to more specific terms (45):
- kuz (kuzbanian)
- S (Star)
- mam (mastermind)
- retn (retained)
- Ggamma1 (G protein gamma subunit 1)
- qm (quemao)
- Sar1 (Secretion-associated Ras-related 1)
- pon (partner of numb)
- Klf15 (Kruppel-like factor 15)
- Ubx (Ultrabithorax)
- wts (warts)
- lmd (lame duck)
- pnr (pannier)
- tin (tinman)
- Bulli (bulli)
- sli (slit)
- LanB1 (LanB1)
- loh (lonely heart)
- pnt (pointed)
- da (daughterless)
- aop (anterior open)
- Col4a1 (Collagen type IV alpha 1)
- spi (spitz)
- fzr (fizzy-related)
- Not3 (CCR4-NOT transcription complex subunit 3)
- CycA (Cyclin A)
- Galphao (G protein alpha subunit o)
- stumps (stumps)
- Rab2 (Rab2)
- csw (corkscrew)
- spdo (sanpodo)
- dpp (decapentaplegic)
- fand (fandango)
- sna (snail)
- lbe (ladybird early)
- LanA (Laminin A)
- mid (midline)
- betaggt-I (beta subunit of type I geranylgeranyl transferase)
- LanB2 (Laminin B2)
- wb (wing blister)
- raw (raw)
- robo2 (roundabout 2)
- Hand (hand)
- Rca1 (Regulator of cyclin A1)
- Hmgcr (HMG Coenzyme A reductase)
